Organism: Homo sapiens
Source: Human Phenotype Ontology gene annotations

Genes with this phenotype in their diseases (87):
- STK36 (serine/threonine kinase 36): Primary ciliary dyskinesia (ORPHA:244, occasional)
- ODAD4 (outer dynein arm docking complex subunit 4): Primary ciliary dyskinesia (ORPHA:244, occasional)
- TSC1 (TSC complex subunit 1): Lymphangioleiomyomatosis (ORPHA:538, frequent)
- GP1BB (glycoprotein Ib platelet subunit beta): 22q11.2 deletion syndrome (ORPHA:567, occasional)
- RIPK4 (receptor interacting serine/threonine kinase 4): CHAND syndrome (ORPHA:1401, frequent)
- GAS2L2 (growth arrest specific 2 like 2): Primary ciliary dyskinesia (ORPHA:244, occasional)
- GINS3 (GINS complex subunit 3): Meier-Gorlin syndrome 9 (OMIM:621512, 1/1)
- DRC4 (dynein regulatory complex subunit 4): primary ciliary dyskinesia 33 (OMIM:616726); Primary ciliary dyskinesia (ORPHA:244, occasional)
- RPGR (retinitis pigmentosa GTPase regulator): primary ciliary dyskinesia-retinitis pigmentosa syndrome (OMIM:300455); Primary ciliary dyskinesia (ORPHA:244, occasional)
- DNAH1 (dynein axonemal heavy chain 1): Primary ciliary dyskinesia (ORPHA:244, occasional)
- CLXN (calaxin): Primary ciliary dyskinesia (ORPHA:244, occasional)
- JMJD1C (jumonji domain containing 1C): 22q11.2 deletion syndrome (ORPHA:567, occasional)
- DNAL1 (dynein axonemal light chain 1): Primary ciliary dyskinesia (ORPHA:244, occasional)
- PAX3 (paired box 3): Waardenburg syndrome type 3 (ORPHA:896, frequent)
- DRC1 (dynein regulatory complex subunit 1): primary ciliary dyskinesia 21 (OMIM:615294, 1/4); Primary ciliary dyskinesia (ORPHA:244, occasional)
- DNAAF3 (dynein axonemal assembly factor 3): Primary ciliary dyskinesia (ORPHA:244, occasional)
- TP73 (tumor protein p73): ciliary dyskinesia, primary, 47, and lissencephaly (OMIM:619466)
- TBX1 (T-box transcription factor 1): 22q11.2 deletion syndrome (ORPHA:567, occasional); DiGeorge syndrome (OMIM:188400, 16/78)
- ODAD2 (outer dynein arm docking complex subunit 2): Primary ciliary dyskinesia (ORPHA:244, occasional)
- STAT3 (signal transducer and activator of transcription 3): Autosomal dominant hyper-IgE syndrome due to STAT3 deficiency (ORPHA:2314, very frequent)
- NKX2-1 (NK2 homeobox 1): brain-lung-thyroid syndrome (OMIM:610978, 2/13)
- SFTPC (surfactant protein C): Pediatric acute respiratory distress syndrome (ORPHA:685082, frequent)
- LRRC56 (leucine rich repeat containing 56): Primary ciliary dyskinesia (ORPHA:244, occasional)
- SFTPB (surfactant protein B): Pediatric acute respiratory distress syndrome (ORPHA:685082, frequent)
- SEC24C (SEC24 homolog C, COPII component): 22q11.2 deletion syndrome (ORPHA:567, occasional)
- DAW1 (dynein assembly factor with WD repeats 1): Primary ciliary dyskinesia (ORPHA:244, occasional)
- SPEF2 (sperm flagellar and cilia associated 2): Primary ciliary dyskinesia (ORPHA:244, occasional)
- CFAP221 (cilia and flagella associated protein 221): Primary ciliary dyskinesia (ORPHA:244, occasional)
- BRWD1 (bromodomain and WD repeat domain containing 1): Primary ciliary dyskinesia (ORPHA:244, occasional)
- NME8 (NME/NM23 family member 8): Primary ciliary dyskinesia (ORPHA:244, occasional)
- DRC2 (dynein regulatory complex subunit 2): Primary ciliary dyskinesia (ORPHA:244, occasional)
- LTBP4 (latent transforming growth factor beta binding protein 4): cutis laxa with severe pulmonary, gastrointestinal and urinary anomalies (OMIM:613177, 2/4)
- ZMYND10 (zinc finger MYND-type containing 10): Primary ciliary dyskinesia (ORPHA:244, occasional)
- CYBB (cytochrome b-245 beta chain): granulomatous disease, chronic, X-linked (OMIM:306400, 1/1)
- ARVCF (ARVCF delta catenin family member): 22q11.2 deletion syndrome (ORPHA:567, occasional)
- DNAH5 (dynein axonemal heavy chain 5): Primary ciliary dyskinesia (ORPHA:244, occasional)
- DNAI1 (dynein axonemal intermediate chain 1): primary ciliary dyskinesia 1 (OMIM:244400, 1/1); Primary ciliary dyskinesia (ORPHA:244, occasional)
- HSPB8 (heat shock protein family B (small) member 8): myopathy, myofibrillar, 13, with rimmed vacuoles (OMIM:621078, 1/1)
- NME5 (NME/NM23 family member 5): Primary ciliary dyskinesia (ORPHA:244, occasional)
- DNAAF5 (dynein axonemal assembly factor 5): Primary ciliary dyskinesia (ORPHA:244, occasional)
- CCDC39 (coiled-coil domain 39 molecular ruler complex subunit): Primary ciliary dyskinesia (ORPHA:244, occasional)
- ODAD3 (outer dynein arm docking complex subunit 3): Primary ciliary dyskinesia (ORPHA:244, occasional)
- PLEC (plectin): Plectin-related limb-girdle muscular dystrophy R17 (ORPHA:254361, very rare)
- DNAH7 (dynein axonemal heavy chain 7): Primary ciliary dyskinesia (ORPHA:244, occasional)
- SPAG1 (sperm associated antigen 1): Primary ciliary dyskinesia (ORPHA:244, occasional)
- TSC2 (TSC complex subunit 2): Lymphangioleiomyomatosis (ORPHA:538, frequent)
- DNAAF11 (dynein axonemal assembly factor 11): Primary ciliary dyskinesia (ORPHA:244, occasional)
- DNAAF1 (dynein axonemal assembly factor 1): Primary ciliary dyskinesia (ORPHA:244, occasional)
- OCRL (OCRL inositol polyphosphate-5-phosphatase): Oculocerebrorenal syndrome of Lowe (ORPHA:534, occasional)
- NEK10 (NIMA related kinase 10): Primary ciliary dyskinesia (ORPHA:244, occasional)
- RSPH9 (radial spoke head component 9): Primary ciliary dyskinesia (ORPHA:244, occasional)
- C1QB (complement C1q B chain): C1q Deficiency 2 (OMIM:620321, 1/3)
- AGR2 (anterior gradient 2, protein disulphide isomerase family member): respiratory infections, recurrent, and failure to thrive with or without diarrhea (OMIM:620233, 1/13)
- CFAP74 (cilia and flagella associated protein 74): Primary ciliary dyskinesia (ORPHA:244, occasional)
- RSPH4A (radial spoke head component 4A): Primary ciliary dyskinesia (ORPHA:244, occasional)
- ABCA3 (ATP binding cassette subfamily A member 3): Pediatric acute respiratory distress syndrome (ORPHA:685082, frequent)
- RSPH1 (radial spoke head component 1): Primary ciliary dyskinesia (ORPHA:244, occasional)
- UFD1 (ubiquitin recognition factor in ER associated degradation 1): 22q11.2 deletion syndrome (ORPHA:567, occasional)
- ODAD1 (outer dynein arm docking complex subunit 1): Primary ciliary dyskinesia (ORPHA:244, occasional); primary ciliary dyskinesia 20 (OMIM:615067)
- CXCR4 (C-X-C motif chemokine receptor 4): WHIM syndrome (ORPHA:51636, very rare)
- CCDC40 (coiled-coil domain 40 molecular ruler complex subunit): Primary ciliary dyskinesia (ORPHA:244, occasional)
- DNAAF2 (dynein axonemal assembly factor 2): Primary ciliary dyskinesia (ORPHA:244, occasional)
- B3GALT6 (beta-1,3-galactosyltransferase 6): B3GALT6-related spondylodysplastic Ehlers-Danlos syndrome (ORPHA:536467, occasional)
- DNAAF4 (dynein axonemal assembly factor 4): Primary ciliary dyskinesia (ORPHA:244, occasional)
- HIRA (histone cell cycle regulator): 22q11.2 deletion syndrome (ORPHA:567, occasional)
- DNAI2 (dynein axonemal intermediate chain 2): Primary ciliary dyskinesia (ORPHA:244, occasional)
- DNAH9 (dynein axonemal heavy chain 9): Primary ciliary dyskinesia (ORPHA:244, occasional)
- CFAP298 (cilia and flagella associated protein 298): Primary ciliary dyskinesia (ORPHA:244, occasional)
- ESAM (endothelial cell adhesion molecule): neurodevelopmental disorder with intracranial hemorrhage, seizures, and spasticity (OMIM:620371, 1/1)
- RSPH3 (radial spoke head 3): Primary ciliary dyskinesia (ORPHA:244, occasional)
- DNAJB13 (DnaJ heat shock protein family (Hsp40) member B13): Primary ciliary dyskinesia (ORPHA:244, occasional)
- HYDIN (HYDIN axonemal central pair apparatus protein): Primary ciliary dyskinesia (ORPHA:244, occasional)
- OFD1 (OFD1 centriole and centriolar satellite protein): Primary ciliary dyskinesia (ORPHA:244, occasional)
- DNAAF19 (dynein axonemal assembly factor 19): Primary ciliary dyskinesia (ORPHA:244, occasional)
- DNAAF6 (dynein axonemal assembly factor 6): Primary ciliary dyskinesia (ORPHA:244, occasional)
- MCIDAS (multiciliate differentiation and DNA synthesis associated cell cycle protein): Primary ciliary dyskinesia (ORPHA:244, occasional)
- IKZF2 (IKAROS family zinc finger 2): ICHAD syndrome (OMIM:621234, 1/1)
- DNAH11 (dynein axonemal heavy chain 11): Primary ciliary dyskinesia (ORPHA:244, occasional)
- ASAH1 (N-acylsphingosine amidohydrolase 1): Farber disease (ORPHA:333, occasional)
- COMT (catechol-O-methyltransferase): 22q11.2 deletion syndrome (ORPHA:567, occasional)
- CFAP54 (cilia and flagella associated protein 54): primary ciliary dyskinesia 54 (OMIM:621125, 1/1)
- CFAP300 (cilia and flagella associated protein 300): Primary ciliary dyskinesia (ORPHA:244, occasional)
- TTC12 (tetratricopeptide repeat domain 12): Primary ciliary dyskinesia (ORPHA:244, occasional)
- RREB1 (ras responsive element binding protein 1): 22q11.2 deletion syndrome (ORPHA:567, occasional)
- CCNO (cyclin O): primary ciliary dyskinesia 29 (OMIM:615872); Primary ciliary dyskinesia (ORPHA:244, occasional)
- FOXJ1 (forkhead box J1): Primary ciliary dyskinesia (ORPHA:244, occasional)
- LAMA2 (laminin subunit alpha 2): Laminin subunit alpha 2-related congenital muscular dystrophy (ORPHA:258, occasional)

Phenotype: Atelectasis
Collapse of part of a lung associated with absence of inflation (air) of that part.
Identifier: HP:0100750
Synonyms: Partial or complete collapse of part or entire lung; Pulmonary atelectasis
Parent terms: is a Abnormal pulmonary thoracic imaging finding
